Disease: spondyloperipheral dysplasia
Species: Homo sapiens
Database: GenCC gene-disease validity submissions
Identifier: MONDO:0010078

Genes (1):
- COL2A1 (collagen type II alpha 1 chain): definitive (autosomal dominant, ClinGen) PMID:3033664 PMID:7806485; supportive (autosomal dominant, Orphanet) PMID:15316962 PMID:23545312
